Pierson syndrome
Homo sapiens, Enrichr library Rare Diseases GeneRIF ARCHS4 Predictions

Set type: genes associated with a disease
Resource: https://www.ncbi.nlm.nih.gov/gene/about-generif

Genes (200):
ABL1 ACTN1 ACTN4 ADAM15 ADAM33 ADAMTS2 ADAMTS7 ADCY6 ADGRA2 AFAP1 AGRN ANGPTL2 ARFGAP1 ARHGEF17 ATN1 ATP2B4 BCAR1 BCL9L BGN BMP1 C1R CALD1 CAVIN1 CCDC80 CD151
CD248 CDC42BPB CDC42EP1 CDH11 CHPF CHPF2 CKAP4 CLIC4 CLMP CNOT12 COL12A1 COL15A1 COL16A1 COL18A1 COL1A1 COL3A1 COL4A2 COL5A1 COL5A2 COL6A1 COL6A2 COL6A3 CRIM1 CRTAP CTNNA1
CYTH3 DAB2IP DAG1 DDR2 DOCK6 ECE1 EFEMP1 EFEMP2 EHD2 EMILIN1 EPAS1 EPHB4 EVC FBLN2 FBLN5 FBN1 FKBP10 FKBP9 FLNA FLNB FN1 FSTL1 FZD4 GANAB GAS6
GNG12 GPC1 HDLBP HEG1 HSPG2 HTRA1 IGFBP4 IGFBP7 IL6ST INF2 INPPL1 INTS1 ITGB1 ITGB5 JCAD KANK2 KIF1C KIRREL1 LAMA2 LAMA4 LAMB1 LAMB2 LAMC1 LMNA LOXL1
LOXL2 LRP1 LRP5 LTBP2 LTBP3 LTBP4 LZTS2 MAP3K6 MAP4 MARVELD1 MCAM MEGF6 MEGF8 MFGE8 MGAT4B MMP14 MMP2 MPRIP MRC2 MXRA8 MYH9 MYL9 MYLK MYO1C MYOF
NCOR2 NDST1 NFATC4 NFE2L1 NIBAN2 NID1 NID2 NOMO1 NOTCH3 NTN4 NUCB1 OSMR PARVA PCOLCE PDGFRB PHLDB1 PIEZO1 PLOD1 PLOD3 PLXNA1 PLXNB2 PLXND1 POFUT2 PRRX1 PTK7
PTPRM PVR PXDC1 PXDN RAB11FIP5 RCN3 RHBDF1 RPS6KA2 RRAS RRBP1 SASH1 SCARF2 SDF4 SEC61A1 SELENON SERPINH1 SH3BP4 SH3PXD2A SHC1 SLC12A4 SLC39A7 SLC4A2 SLIT3 SMTN SNX33
SORBS3 SPARC SPATA20 SPTBN1 SRPX SYDE1 TAGLN TAOK2 TEAD1 TGFBR2 THBS2 THSD4 TIMP2 TMEM184B TNRC18 TNS2 TNS3 TPM4 TRAM2 TRIO TSPAN9 VASN YAP1 ZC3H7B ZCCHC24
